# protein O-linked glycosylation via fucose

Organism: Caenorhabditis elegans
Source: Gene Ontology annotations
Aspect: biological process
Evidence codes: IBA biological aspect of ancestor; IDA direct assay; IEA electronic annotation; ISS sequence or structural similarity

A glycoprotein biosynthetic process starting with the covalent linkage of a fucose via an alpha-glycosidic bond to the oxygen atom of a serine or threonine side chain in a protein, which can be further elongated with the sequential addition of sugar units resulting in the formation of a protein O-linked glycan. This modification typically occurs within specific motifs, such as EGF-like or thrombospondin type-1 repeats.

Genes annotated directly (4):
- B0205.4 (L-Fucosyltransferase): involved in, IBA
- fut-8 (Alpha-(1,6)-fucosyltransferase): involved in, IEA
- pad-2 (GDP-fucose protein O-fucosyltransferase 2): involved in, IDA PMID:26854667; IEA; ISS
- pfut-1 (GDP-fucose protein O-fucosyltransferase 1): involved in, IDA PMID:21966509; IEA; ISS PMID:11524432

Identifier: GO:0036066
Parent terms: is a protein O-linked glycosylation
